BT20
Homo sapiens, Enrichr library ARCHS4 Cell-lines

Set type: genes most highly and specifically expressed in a cell line or tissue across uniformly processed public RNA-seq samples
Resource: http://amp.pharm.mssm.edu/archs4

Genes (2395):
RPS19, MRPL18, RPS6KA6, CRTAM, CCNB3, MCTS1, DPM3, RGS20, TRIM68, ROCK1, CDCP1, VPS26C, TPTE, RPL10AP5, PEPD, SLC39A2, KRT8P18, PPL, SLC44A3, RPS3AP29, RPL35P2, MRPS31, RALA, SLPI, RNF144B,
ALDH1A3, AKR1B1P7, IL38, CPNE1, PTGFRN, RIT1, ZNF229, CACYBP, TAX1BP3, NUTF2, ZNF502, SPRYD7, MTCYBP19, ARHGAP8, UBE2A, TMBIM4, TFAP2C, SNRPB2, MRPL14, TMOD3, MRPL30, NBPF26, REXO1L1P, GPRC5A, ZNF180,
GBA3, AP5Z1, NF1P9, GDPGP1, LIPG, ZBTB46, CSAG3, FDX2, RPL21P127, VPS26AP1, ACYP2, LITAF, CT45A1, PYROXD1, RPL21P112, RPL10AP6, MRPL32, DPH6, CATSPERH, PLEKHA8P1, RPS3AP23, RBMS1, KRT18P58, EPHB6, HSPE1P6,
ATP8A2, RPL12P1, TRIM29, CDH1, ABRACL, FAM174B, BTC, RPL21P43, H1-1, PIGX, KGD4, COX20P1, MXD1, ACTG2, DDX59, DSTN, RPL21P9, BOLA3, NFKBID, KATNBL1, ZNF525, HSD3B1, IFT25, MRPS11, MARVELD2,
MNAT1, TCN1, LHX5, CD59, UBL3, TGFA, RPL37, CFAP184, HOMER3, POTEE, CD24, DDIAS, DIO2, SETP3, UBA3, CKAP2L, VWA1, TACSTD2, SYCE1L, CYB5R1, CTSLP8, CCR2, ABI1, BCDIN3D, LY6D,
SF3B6, ABCC2, TXN, RPS7P10, RPLP1P6, RWDD1, RPL21P104, LYPD3, OLFML3, MED12L, IGHE, CSAG4, TNFSF13B, DCUN1D3, PSMA6, ZNF432, CAMK2N2, GCNT2, FBXO48, ARL6IP1P2, KLHL31, NFYB, RPL3P13, TNNI1, CSDE1,
CPNE8, AIFM2, IKZF2, NF1P8, ELOCP2, KCNK1, NOG, CMC2, RPE, TVP23A, METTL14, MAGI3, KLF8, RCAN1, LDAF1, PDCD1LG2, OR13Z1P, TYW1, CCDC167, DPP6, GPRC6A, HMGB1P16, RPL26L1, NR2E3, ZNF823,
MRGBP, PLEKHA3, MAFB, FGGY, TMEM216, INKA2, ELP4, ZNF585A, RPS3AP9, RPS10P20, CYP4F11, ZNF705G, TMEM144, DTYMK, SELL, TMEM238L, CARD6, TRIM2, TICAM1, ZNF28, DYNLRB1, RPL23AP16, PADI3, MFSD6, CSF2RA,
UBE2V2P1, ACE2, EMC3-AS1, DNAJB3P, ST14, GDE1, HMGB1P18, CEP70, TREML3P, PLPP2, NOB1, GKN2, RPL35P8, MTPAP, CHURC1, SVIL, LANCL2, ADORA2B, NDUFC2-KCTD14, OR7E106P, SWSAP1, TSEN34, TERF1, S1PR5, SOWAHD,
AP4B1, PKP2, MANBAL, S100A16, CXCR5, NDUFAF4, SH2D7, PLCXD2, TMEM126A, PTRHD1, RPP21, KARS1, PADI2, APRT, RPS7, AURKB, TCHH, DMKN, DCLRE1C, SLC50A1, OR4N2, EAF2, RPL22P22, PLA2G4F, TEFM,
NPAP1P2, PRRG2, ZCCHC17, LAD1, IRX3, NDUFS6, RIBC2, OFD1, SUB1P3, HSPA14, CTSLP2, LHX1, SPANXA1, MYOF, C4B, RPL3P8, GPM6A, CIMIP2A, COX7B2, KNSTRN, IGFLR1, CLDN7, CBR1, RPS17P2, MTRNR2L3,
MAP9, CLIP4, SLC25A5, SPINT1, SBDS, SAMD9, NCOR1P1, TRPV6, EDN1, R3HDM2P2, DPPA4, SP140L, RPL32P34, GAS2L2, NRXN3, ZBED2, NF1P1, NNMT, RPS18P13, ELOCP29, ZNF826P, COL15A1, DPH3, SPDYA, MED15P9,
HOOK2, SPTSSA, RAD51AP1, MICOS10, SIRPB1, MPZL2, GPATCH1, ADK, RPL15P21, IGFBP5, FBXW10B, CKLF, OSTF1, STRIP2, ZFYVE19, FKBP1C, STEEP1, HES1, FNDC10, PSMB8, RPL36P18, BST2, CLIC5, ABCA12, SPNS2,
GABARAPL2, GFOD1, SLC25A5P2, ZNF576, RPL35P1, SLC25A48, DCPS, GGT6, PTPRS, COX4I1, NMNAT2, RPL12P17, JMJD7-PLA2G4B, RHOC, NACA4P, GUSBP5, PSMA2, UQCR10, CLCC1, DHRS2, OSR2, SDC3, GCSH, ASB10, PPIL3,
AURKAP1, COQ3, SWI5, CFHR4, MAGOHB, NOX5, ZDHHC9, APOBEC3B, CT45A5, KLK7, MRM3, SPANXB1, CENPBD1P, DGUOK, MALL, OR7E14P, HLA-DRB1, ABHD4, LY6K, ROMO1, ANKRD20A19P, FRG1JP, HEBP1, ADRA2C, ADAT1,
HMGB3, SYT12, COX7A2, GJB3, MGLL, GMFB, TEC, RPL17P41, FNDC7, MARVELD3, GJA5, TXNL4B, RPL21P71, ZNF702P, OR7E136P, TMEM139, LHX4, DPY30, FUT3, RPS4XP18, CSNK1A1P1, MND1, MYL12B, KCNS3, KLHL30,
OXCT1, ALG13, OR7E66P, NDUFB3, NF1P10, CLCF1, ATP5F1E, PDS5B, PAX6, HMGB1P39, OR7E91P, TMA16, TMEM87A, STRA6, FDX1, NKX2-2, SMAGP, PLAAT4, VGLL1, NDUFA6, SULT2B1, PPCS, NIT2, VPS35, ZNF300P1,
OBP2B, CKLF-CMTM1, PHF20, JCAD, XG, SHCBP1, NF1P6, TCEA1P2, RPL12P13, COA6, TMEM40, EREG, CCL28, RPL21P4, ZNF470, WNT7A, GRHL2, THUMPD2, SDC4, RPL7P13, NF1P11, RPL21P1, CCDC24, POU5F1B, IPMKP1,
CD44, GTF2A2, TMEM54, CCDC175, CLEC2L, TIMM10, IER5L, NOD2, RPS3AP12, BEX5, ARL13B, OR7E108P, SULT1A2, ARPC3, RUNX3, TAPBP, CLSTN2, GSDMD, SLC9A3P2, VN1R21P, PIMREG, CYRIA, PPIAL4A, ZNF695, RPS20P35,
KLF2P1, SELENOM, ZNF766, ZNF93, STYK1, RPLP1P13, HACL1, NABP1, IQCE, TRIM62, PNPLA4, NEDD9, RPS18, NACAP5, TIPE1, HEG1, ZDHHC12, LAMB3, BICDL2, RPS12P21, PTENP1, DPF3, MRPS18C, SYBU, KRT5,
GAD1, ATP6V1E2, NSFL1C, TMC4, MTCO2P12, SYT8, BID, PSMB10, GPR158, THUMPD3, GJB2, BCAS2, AIFM3, HS3ST1, PARD3, CMSS1, MED15P7, ZNF253, SURF6, TATDN2P3, PIH1D2, EYA1, FOXF1, MTM1, ITGB4,
PSMA7, ZNF610, ATP6V0A4, LYPD1, ZNF726, OR7E36P, SLC15A2, PRSS54, TRIL, ZNF90, SPANXN5, LONRF3, C2CD2, EHMT1, CCDC149, MT1B, TLE2, MAP6D1, CPA2, TNIP2, DLEC1, KRT18P40, THOC7, MRPL17, EPS8L2,
CLPSL1, ZNF415P1, CRACR2B, KLF5, KRT9, PIP, ZNF492, PSORS1C1, SMIM7, SDHD, TMEM170A, P2RY6, APOL6, SNRPD1, SLC46A3, PDCL3, CYP20A1, RHBDL2, NKX6-2, ZNF880, C5orf22, TIAM1, FAM111B, E2F8, ATP6V0E1,
PPP1R1C, RIPK4, ISY1, USP8, AKR1B1P4, NRP1, PMFBP1, TRIM72, GPRIN2, NDUFB6, BATF, HUS1, TMF1, ADGRF1, CD82, RPLP1, POLR2I, TM4SF19, ZNF414, UFM1, TMEM79, ZNF556, CCR5, RPL32, SCIMP,
CYP4F3, IFT54, TMEM200B, TRDC, COTL1, SHOX2, HMGN1P14, MYL9, PAX7, SAA1, PMS2P4, SYS1, BHLHE41, DDX19B, FH, RPL10P1, INHBA, MPPE1, RPL31P11, CASP8, SUMO1, PTS, HMGB1P1, RPL21P129, UGT1A3,
CPAMD8, SFRP1, FRMD4B, MTATP6P3, RHOV, PPP1R13L, ATP2B4, SLC12A8, KIF18A, ZNF567, RPS10P27, NOL7, RFC1, L1CAM, TERB2, GRAMD2A, ALDH3A2, TMEM125, ATP5F1EP2, TACR1, PLEKHS1, EFNA5, EDN2, IRF5, CDC27P3,
PHLDA2, TRIM34, FAM111A, RARRES1, RAB25, RPS3AP5, RPL32P26, AMACR, CMC4, WBP2NL, TXNP4, GNG10, NF1P2, NETO2, OR8B7P, POLR2H, EPC1, PDCD7, DNAJC21, BTBD9, RPL13AP3, RPL21, MED31, PIR, ZNF723,
SRRM1, UGT1A4, SLA2, CRCP, TRIM17, CORO6, SMPX, ZSCAN16, CRYAB, CENPA, FAM120A, NCEH1, MED10, F8A1, MAIP1, OR7E96P, MXRA5, CAPSL, TIMM8A, KRT78, MAD2L1, ATP23, CDH3, CKAP2, CIAO2B,
PRR13P5, OR7E62P, DHTKD1, TEX30, RFXANK, RPS7P1, KRT18P51, RSPH9, RAET1E, ZNF682, ZNF100, ACOT4, EIF1AX, ZNF883, INHBB, ARHGEF35, FAM50A, BLOC1S3, PCDHA10, RAB12, HYPK, GATA3, TPD52L1, MRPL36, SYT17,
SPCS1, RAB31, POLR3H, ZNF415, CNTD1, RPL35P4, PLA2G2F, ZNF969P, ZNF544, R3HDM1, IL22RA2, MITF, ZNRF1, CCL22, TMEM14B, RPL10P3, CHMP3, PPIAP14, PRLHR, RPS27AP2, DNAJC28, FAM25C, DDTL, PSRC1, TLX3,
RIOX2, KRT18P52, SKA3, MPV17L2, CDK11B, RPL8P2, SMPD4P1, LTO1, TPBG, CENPS-CORT, MB, TRIM16, NUDT15, TK1, RPL37P6, CNFN, MAB21L4, CCDC91, GRIA4, HINT1, BSPRY, CYP1B1, ANXA3, KRT81, GOPC,
ZNF688, CBLN1, TTC32, S100A7A, GBP1, HTATIP2, UPF3B, EMX2, RASEF, PPIA, FAM50B, PPIAL4E, MED30, MRPS17, MAPK13, SLC37A1, SEMA4A, DUSP23, TTPAL, SPAG16, LYPD4, CCDC33, NEUROD1, GCNT4, RPS13P2,
OARD1, EIF2S2P4, GRIFIN, CFI, TMEM167B, IL27, SLC25A51P3, BAIAP3, RPS26, RPS26P35, ZNF705D, SPANXC, EGFLAM, ZNG1E, RPL7P51, FANCD2P2, TCF25, RAD23A, P2RX5-TAX1BP3, TMC1, SPC25, RPF2, SPP1, BAD, CXCL17,
PALM3, PLEKHF1, PLBD1, DAPP1, RAD18, ERCC2, UQCC2, KLF2P4, IRX6, CENPM, MAMDC4, NFKBIB, PSMA4, OLFM1, IL15RA, MT1A, MRPS36P1, RPL6P21, UQCR11, ZFP3, RPL26P19, RAB11A, RSPO4, PCNT, HMGXB4,
HIC1, WNT7B, SETP6, KLK5, SEPTIN7, PROSER2, ZNF467, HMGB1P27, CHCHD5, PTMAP5, MRPL50, BPGM, SEC61B, UGT1A8, B3GAT2, MSX2, SMCO4, CELF5, NDUFAB1, SLC52A3, ANKRD13A, CPB1, RASGRF1, GABRA3, BRIX1,
FHL2, OR52E6, OVOL1, IGLJCOR18, BOLA2, TMEM154, SMPD3, IL1RAPL2, RPS8P3, DBI, PTCD1, ECEL1P3, DRC12, CES4A, SPINT2, ABHD17AP4, SPATA31C1, ZNFX1, MRPL13, SPHK1, ACP3, SPATA4, COX6C, PLPP4, LCN2,
PIGBOS1, EMC3, UGT1A10, HMCES, NDUFA3, ALG1L14P, PRDM1, STAC, RPP38, DNAAF4, CSMD1, H3C8, COPS9, CCR3, RPL21P131, MAL2, SMDT1, QTRT2, STAM, EMC6, RPS3AP6, RAB43, SPANXA2, RPL21P126, CCDC174,
CTAGE4, ATP6V0D1, TPMTP1, KRT1, RPL21P7, ST20, SLITRK2, SCEL, GINS3, CTSH, SYCE1, KRT19, VOPP1, PPIAP28, CENPL, PADI1, COA3, ERG, SLC35G3, CSTB, HIPK1, MTHFD2P1, TFB2M, HLA-DOB, TMPRSS13,
ENPP5, CDS1, ATG5, RPL26P37, ADGRG1, SRPX2, GGCT, TIMCC, OLA1, RPS10P5, MAP3K14, ABHD17C, MISP, GSDMC, RPL3P7, RNF141, SQOR, PIK3R5, MAGEA2B, CLDN1, PFN4, TDRD12, LDOC1, ZIC1, MRPL48P1,
EPB41L1, AHDC1, NOP58, KSR2, PRR15, SIX3, ELMO3, CDCA3, HSPD1P2, SAA2, MSR1, EEF1A2, SEC22A, CD164, ILDR1, ZNF677, MED21, TXNP6, MAEA, ARAP2, RNF24, HENMT1, EEF1AKMT1, FXYD3, RBMX2P2,
TMEM53, RPL35P9, RPL15P2, UPK2, MT2A, STX8, CCDC107, CDC50B, RPL7AP73, PRRG4, BRCC3, NHP2, HRK, OR7E37P, SCUBE1, PLEKHG6, LAGE3, PXMP4, PIGU, TRAPPC2L, DYNLRB2, KRT80, AP5S1, TRNAU1AP, BANP,
PTGER4, GINS2, SYTL4, PRSS8, SAPCD2, SRGN, WWC1, MUC1, FMN1, PUM3, IGSF23, OVCH2, ITFG2, CDKN3, SIAH1, PLPP3, GDAP2, S100A10, FAM107A, NGRN, GRHL1, SEC61G, RPL21P11, MGST3, ZNF836,
GTF3C6, RPS21, CETN2, MRPL22, RPS12P18, UBTFL9, PPP1R7, NKAP, PET100, MGAM, PRSS27, IGHV3-66, LCMT2, RALYL, BRD3, TMEM14A, PCLAF, KRT18P23, UGT1A7, CRACDL, UTS2B, SFN, TMEM91, CHRNE, CARD9,
NDUFB4P3, UQCC5, RPL6P25, ZNF354C, SNUPN, MASTL, FHIP1A, EHF, EGFL7, MAFF, STOX2, KRT3, ATP6V1C2, KCNJ2, NDUFAF3, SLC34A1, NAE1, ATG10, RPL32P31, SENP2, RYBP, RPGRIP1, FAM218A, ADI1, METTL5,
GPR85, ZC3H18, KRTCAP2, TIMM8B, KRT18P19, CEBPD, LYPD6B, GGTLC1, SYT14, KBTBD3, SMIM26, WARS1P1, DMAC2L, CFDP1, PKIB, ADRB1, FAM20C, DNAH11, GRAMD1C, PHEX, BMP7, EGFR, CNTNAP3, TCHP, IFT27,
MRPL1, ZC3H13, GAS7, LIMCH1, RNF223, DIRC3, RGS19, RPA3, TCEA2, AREG, CHML, LPCAT2, UMPS, ALDH1L1, MLPH, SLC25A52, SSBP1, RFX8, RPL21P107, RPS15AP40, PSCA, ABCA4, CHAF1B, TMEM265, CAMK2N1,
CD47, WNT5A, SCAPER, BCAP31, SCYL3, SH2D4A, RPS23P9, HSF2BP, MNS1, STEAP4, CEP57L1, F11R, HOXA6, CYB561D1, PTGR1, RGS9, RPS7P4, MAGEA2, CENPK, SNX22, RPSAP48, CYP4Z2P, ZNF849P, CNKSR2, RPL37P2,
RNF181, GAPDHP44, FAM157A, DCUN1D1, CALM1P2, ZNF570, GUCY2D, PARD6B, CBX6, RPL24P2, AKR1C3, ZNF77, RPS17P1, RPS3AP32, TRAPPC2B, GTF2IRD1P1, NOSIP, RBX1, NEUROD2, ARHGAP40, ENOX2, HLA-DRA, IRX4, RPL21P111, STAG2,
ZNF223, SDCBP2, CACNG2, OR7E121P, ROCK2, RSPH1, RPS15AP3, HMGB1P31, CAPN14, SHOX, MYEOV, HMGB1P38, CHCHD2, MYOG, CCNE2, CYP2E1, RNLS, SLC25A35, CAMK2B, TMPRSS12, RPL26P34, OR7E157P, GLRX2, OR6J1, CDC42EP3,
B3GNT3, TINCR, SNRPG, RPL30P12, SLFN12, LAMP2, MT1H, FBLN1, MAGEA3, ALG5, VAMP8, CGN, HMOX1, GBP3, ADGRL1, ABCG2, WNT3, NMI, PSMD7, RPL26, RBM47, FER1L4, PLS1, FNBP1P1, ZBTB8OSP2,
ATP5PF, COA8, SERTAD4, TAX1BP1, RPS12P23, UBASH3B, SGO1, ACBD5, PTAFR, CAPN8, UGT1A2P, DMRTA2, GTPBP8, OLIG1, NKAPP1, NAV2, PTPN6, OR52E5, DNAJA2, MPLKIP, CNOT4, CLCA2, AP2S1, ALS2CL, LACTB2,
SARS1, RHOD, HOXA7, ECE2, NUP35, MSL3B, RAD52, LYPD8, OLFM4, DDX11L5, STXBP3, HLA-DQB1, YBEY, NDUFB2, ATP5ME, TSPYL5, MTIF3, ARL14EP, EPN3, MRPL21, NFIA, KCNK13, ZNF738, IST1, SKIC8,
BZW1, RPS19P1, NUB1, IFITM10, LSM5, ETFDH, DEFB103B, HLA-DRB3, ELOB, PASD1, RPL21P134, NF1P7, HYI, PPP2R2C, CLIC4P1, OVOL2, MRPL46, PCDH1, MRPS10, FAM110A, SCNM1, RPL35A, ITGB5, ROR1, CEP128,
NSRP1, SMIM22, HMX1, HAUS2, CENPU, ANAPC16, RIPOR1, MED15P8, UBXN11, SYNM, RBM41, BOLA3P3, PSMB7, EPCAM, SFXN1, PLA2G15, POM121L4P, FGF18, MRPL47, NDUFA2, ARFIP1, GPRC5B, GNAO1, RPL39, HOXB7,
SLC60A2P1, COX17, LSM6, RPL21P33, S100A11, SACK1B, DLL3, SNRPF, PDZD4, RGS3, ZNF665, RPL35, NAGK, OGG1, VTCN1, CENPS, AKNAD1, ALG11, PSG4, RUNX2, KRT15, TSTD1, HMGB3P11, ARPC1A, TFPI2,
ZNHIT1, GALNS, MPP3, EXOSC3P1, HAT1, GRAMD1B, RPS15AP17, MMACHC, S100A8, VPS36, LONP2, UQCRQ, OR9A4, ATP5PFP1, TSPAN15, NUDT2, DNAJC19P9, SLC67A1-AS, ARMCX7P, NELFA, PLCXD3, PAK3, FBXO32, F12, JPH2,
RPS3AP47, S100P, RPP25, ZNF816-ZNF321P, GPR19, RBM34, SAGE1, WBP4, DDX47, SPATA31C2, CPA4, RPL31P7, UGT1A6, FAM86JP, CHAC2, ZMYM5, YWHAZP2, TMPRSS4, FAM133DP, PRKD2, CACNA1D, LAMC2, DEFB103A, P2RY11, CIRSR,
CDYL2, ABCF1, MRPL53, NIFK, KRT18, SETP22, GPATCH11P1, SH3YL1, RAB2A, EEF1DP3, HPS5, MPHOSPH6, TC2N, MRM2, RPLP0P2, TRAIP, RPS26P54, CD46, TAF13, MIR1915HG, LYRM2, SH3TC2, PPARG, IKBKG, MIX23,
VAV3, ZNF681, GCA, GEMIN6, CDK20, HMGB1P13, RPS7P11, USP10, MED15P6, FKBP2, NIP7, CD3G, TJP3, ZNF583, TMCO4, FSCN3, IGFL1, H2AC10P, MT1G, MUCL1, RPL12P12, MAGEA6, UGT1A1, PRSS22, YWHABP2,
CD40, FANCB, FGF23, CPAP, ZNF468, COX19, CISD3, ZNF501, MTLN, NSUN7, CLIC3, ARRDC5, HJURP, RTL8B, RTN4RL1, PDCL, FAM209B, ZC3H15, PARVA, WARS2, MTHFS, RPL36A-HNRNPH2, GCLM, NDUFB1, ZNF33A,
KRT18P65, RPL17P44, ZNF321P, NME6, ZNF287, FAIM, ACP1, KLLN, ATP6V1G1, EVA1A, RPL22P11, NDUFB4, CTNNBL1, CST6, POPDC3, STC1, ZNF578, RAD51, AAK1, RABIF, DYNC2I2, ZNF85, CYP4F32P, DMBT1, COL12A1,
UEVLD, UTP14A, RPL3P2, CDH5, PTGIR, RPL39P5, SVIP, ZNF311, CACYBPP2, AKR1B10P1, NDUFA5P11, ANKRD49, MAP7D3, RPS7P3, LHX2, NIPBL, PDGFB, PIGC, DAW1, ESR1, G6PD, ARL11, C1GALT1C1, ARHGAP10, HMGB2P1,
SNRNP35, NBEAP3, TACC3, IQCB1, TOX2, SPSB2, SNX24, PHAX, ZNRF2, PIPSL, COMMD2, CELF4, KISS1, TXNDC9, GABBR2, PADI4, S1PR2, ZNF718, SRRM4, GLYATL2, AARD, CEACAM6, PXDN, SYT16, SLC48A1,
CT45A6, MRPS14, EMP1, NEK6, FAM86EP, COL9A3, CHRM3, RPL10AP3, CT45A8, TRADD, ANXA2, RPS3AP43, RPS3AP25, PARP11, ZNF542P, HACD1, HSPH1, CAPN13, S100A9, TUBA4A, CD58, RNF114, ATAD3C, RPL5P7, KRT18P43,
CSGALNACT1, EMP2, FHOD1, CCNI2, RPL12P37, RPS3AP44, TPMT, SLC25A5P5, OSGIN1, RIN3, AAGAB, OTUD1, LYNX1, DUSP4, AKR1B1, ARL4C, RRN3P3, DLX3, DDX11L16, ST8SIA1, ARRDC1, MRPL30P1, RPL39L, ALDH3B2, DEFB1,
PDGFA, ABCC3, MICALL2, RPL37P23, HSPE1, EPGN, GLG1, HOXC11, LRRC69, ABHD17AP5, TIPIN, TESMIN, PDX1, AKR1B10, SKP1, SNX18P14, ACD, ATP5PB, IQANK1, LRAT, RPL23P11, KRT71, THRB, H2AJ, B4GALT4,
GFUS, EXOSC8, TRIP4, SUB1, GTF2F2, TPRKB, ANKRD2, CYP4B1, RPS7P15, RPF2P1, RPL21P5, TCHHL1, TSFM, TMEM256, ME1, NDUFC2, L3HYPDH, PCMTD1P7, RXRA, TXNDC17, ZNF302, RPL31, JMJD7, TMEM184A, ERP27,
ZNF347, RUMY2, EXPH5, RPL37P15, WDR76, TFAP2A, CSAG2, ADORA1, IVL, FAM161B, VAV1, TAF3, TMEM258, PRMT9, CLVS1, LAMTOR5, MED11, ANKRD26, BARD1, ZNF528, PPCDC, VLDLR, ZNF829, RSRC1, IRF2,
GAPDHP72, CCNYL1, IFNAR1, TMEM138, IMMP1L, ERCC4, GALNT6, ZNF705B, MATCAP1, FBXO27, PSMG2, HUNK, TDRD5, RPL34, ALG1L1P, GRIN3B, ATP5PO, LNPK, MANSC1, SLC5A4, RPS27A, CAPZA1, RPS29, CT45A3, BNIP1,
KRT18P64, USP8P1, HSBP1, CTSV, ESRP2, ARHGEF5, CRIPT, PTPN3, CES1, ANAPC10, ZNF667, ZNF613, ZBED5, SNAI2, POP5, HSPD1P1, RPS10P28, ST3GAL1, PCDHA5, CTAGE8, AKR1C2, SKAP2, SPATA31E1, BRI3BP, ANXA8L1,
FAM124A, FAM30C, CHI3L2, ORMDL1, POU2F3, B3GALT4, RPL24P8, GPATCH11, ESRP1, TMEM267, SCPEP1, ELOCP22, IL1RN, ARL6IP5, HOXC10, NCF4, CT45A2, EIF5AL1, MGST1, NPFFR1, ATP5MC1P7, LMO1, CBR3, CIB4, PSMB6,
SEC62, MYO9A, SLC16A14, MED27, RPS3AP49, ZNF595, SETP16, TREH, ANGPTL4, MRPS22, PSMD10, HSPB8, POTEM, CACNA1A, BANF1P3, RPL6P8, DENND2C, UBE2V1P9, PPIAP26, TNFSF13, RPS12P26, EFR3B, MT1F, EEF1GP1, RPL21P116,
ANXA9, BZW1P2, CHMP4C, DERA, ATOX1, SDHAF1, SEC14L2, CYLD, ATG4A, CMC1, RPL21P13, SYT6, CT45A9, TMEM68, NEK2P2, SGO2, ANKRD36B, TRMT10C, RPL34P23, ZFP28, MAGEH1, OR7E122P, RPL35P5, SLIRP, TRAF3IP2,
PABPC3, LRG1, GRM3, TMEM18, MT1E, RPL7P56, MRPL33, CEBPB, MYO1B, PLGRKT, KRT18P36, KRT16, KRT18P35, TNIP3, BTBD7P1, CMTR2, HMGB1P12, DNAJC3, KRT18P28, TH, SPINK9, ROPN1B, HMGB1, NTNG1, AKTIP,
NIFKP4, KCNN4, MGAT2P2, SCML2P1, RASGEF1B, SRCIN1, CWC15, TXNRD1, CTRB2, YWHAEP5, C4B_2, NPM1P51, ZNF793, CKS1B, MRPL51, RPS28, SS18L2, UBE2C, FIBCD1, EIF5A2, PDXDC2P, OR10A3, SAMD11, CBLC, ATP5MG,
MUC20, HPCA, GATB, MRPS35, MGP, TMEM208, PLAAT2, COX16, KLK6, SH2D3A, SPINK8, HIBCH, RPL26P30, ARID4B, SYT5, IRF6, RPL36P4, OCIAD2, VWA5A, WWOX, PPID, SPX, UBE2HP1, SLC6A2, EMG1,
TPM3P2, KIAA1210, TTF2, PRELID3B, FTCD, LRTOMT, ANKRD11, CRB1, CTCF, MET, CYP1A1, FNBP1, NAA38, DHRS3, RPS18P6, PHLDB2, DUSP11, FAM30B, TTC4P1, TFAM, RPL21P10, COQ10B, ANKRD19P, IFI30, HLA-DRB9,
POP1, MAGEA12, RPL21P106, SELENOW, MT1L, RPL21P2, RSBN1, SMIM2, BZW1P1, MS4A2, OR11K1P, USP43, CDK11A, PDCD10, MYPOP, YWHAB, UGT1A5, ZNF600, HR, UBE2V1, AIF1L, MEAK7, POLR3K, CYB5B, RPL21P110,
PTGES, NUF2, EEF1E1, RAB17, NUSAP1, CCDC127, PGM5P2, ZNF675, RNF4, PSG2, CHURC1-FNTB, HKDC1, ZNF812P, RAMAC, NDUFA7, FSIP1, NHS, ZNF669, KLK8, STAP2, XDH, SDC1, MED15P1, ERGIC3, NQO1,
ZNF790, LYPLAL1, DDX27, RPS3AP26, BICDL1, MT1X, FOXA1, STK3, PTMAP3, GCM1, PHKG1, KCNJ3, SETP20, SLURP1, CGRRF1, ZNF98, OR52V1P, NOP10, PRRG3, JPH3, SULT1A1, ZNF165, PXMP2, ACTR3C, KIF23,
FAM110C, ZNF320, ANKRD20A8P, S100A2, CRYBG3, CT45A7, CNIH4, NF1P4, VENTXP4, VDR, RPL7AP71, GALNT14, CENATAC, CDC26, CT45A11P, NECTIN4, COX14, MYH15, SDR42E1, AIMP1, ACP7, IMMP2L, RPL31P59, RPS23P7, GTF2H5,
EFS, SYNE4, SLC25A26, CLDN4, ZNF582, RPL21P47, CDC40, BAGE2, ZNF461, KRT4, ANXA8, LRATD2, ETFA, FMR1NB, MACC1, ZNF486, STAG3L4, RPL3P4, IAH1, ELF3, STRA8, RPS7P8, S100A7, PI3, CYB561,
ZNF141, TMCO1, OSER1, TMEM9B, HSDL2, TCF15, SLC39A4, UCHL3, EVPL, KRT18P3, KRT18P11, ITGAE, VPS29, RPL26P31, FCGR1A, RPS3A, GRAMD4P2, FAM174A, RPL3P3, SDHAF2, CA9, ANAPC11, SNRPE, RGPD1, COX20,
LMO3, CLSPN, DNASE2, RPS18P1, DPM1, MIEF2, NUPR1, ZNF701, UPP1, GADD45G, CSAG1, SELENOK, POC1A, SMIM10L1, ATP5MC3, UPF3A, RPL35AP33, PCDHB1, RPL24P4, ZNF527, ANKRD30BP2, CICP19, HDAC2, PHKB, CKMT1B,
CENPN, RPS10, FAM25A, SRGAP3, ACTL6A, TPRKBP1, HMGB1P4, LPAR4, ARSH, MINDY2, OR6L1P, ZNF80, GBP1P1, SDHC, CAPZA2, ZNF438, C1QTNF9B, RASGEF1A, TIGAR, ZNF350, MOB4, RPL21P120, MRPS33, CCT6A, SH3D19,
CLDN3, CCDC74BP1, TMEM187, DYNLL1, GOLT1A, AURKA, CHST7, ZNF43, TTF1, POLE4, ZNF185, FGF8, CCN6, P3H2, SNX21, FRG1BP, DERL2, TREML4, PIGP, SEMA3E, COX6B1, HYLS1, CLDN8, JAKMIP3, ZNF813,
SALL3, POLR2K, CCT6P2, PFDN4, TSPAN2, ZNF257, RPGRIP1L, AP1M2, PCDHAC1, TVP23B, TBR1, OXTR, ALPP, ERGIC2, HIKESHI, SEC22B, RPS18P12, MRPS17P9, CASP6, NCALD, LRRC36, SH3BP2, HMGB1P9, HPRT1, RPL24,
FAM25G, TIMM9, GPR39, RMND5B, TRIM16L, MISFA, CRABP2, SEMA5A, STAMBP, TRPM2, HPF1, TINAGL1, CES2, CLIP1, CCDC169-SOHLH2, ELOC, IL36RN, FHDC1, PSENEN, CD163L1, LCP1, LIPH, SPRR3, WWC3, SAMD12,
F2RL3, CALB2, SKIDA1, DDX11L9, CAMTA1, CTRB1, HTATSF1, RPP40, ITGB6, TREX2, ADIRF, AKR1B15, PROM2, GNAI3, FBXW7, KIAA0040, ZIC4, P2RY2, MRPL57, MPHOSPH8, CABP7, TMEM105, BACE2, ATG3, LSM3,
FGD3, IRX2, HMGB1P5, ZNF148, HAUS6P1, MED4, PTK6, TMA7, ZC2HC1C, RBMX2, RPL21P18, NR2F1, SERPINB7, DNPEP, MAP3K13, PPM1N, COMT, RPL24P7, ANP32BP3, SLC25A45, TMC5, PRR34, CHRNA5, BCL11B, PRICKLE4,
RPS3AP22, SHMT1, ARHGAP29, C4A, DTNB, SACK1F, MORN2, CFAP91, LHX3, DCLRE1B, NR2C2AP, ZNF724, METTL4, LYPLA1, RBBP8NL, B4GALT1, CXCL14, TM2D2, MSANTD3, CTTNBP2NL, RPL34P34, SLFN13, ZNF597, RPS15P9, CHST5,
KCNQ1, RABGEF1, TRMT6, TMEM238, EXO1, CTAGE15, PCDHGA3, RPL34P26, KMO, EED, TSPAN1, ADGRF4, FAAP24, TGIF1, B2M, COMMD6, EN1, CSTA, PSMA5, HSD17B1, DNAJC19, ARMC2, PPP1R3D, METTL18, CCDC144NL,
ICOSLG, PEX11A, FTCDNL1, DDX19A, RPS7P14, LENG1, ZNF66, PTPMT1, NIF3L1, ALOX5, CENPW, DCTD, MLF1, SIKE1, SPAG1, TALDO1, RNF135, SINHCAFP3, SMC2, KRT18P67, ZNF519P3, TLR6, ZSCAN31, ALG10, RPL12P33,
FGF12, SAP18, CKMT1A, HLA-DPA1, IL1R2, S100A12, APOBEC3A, SRFBP1, ZNF331, ASS1, KRT18P15, OR56A3, DHODH, TIMM50, CHCHD1, RNF222, SLC35F3, ITGB1P1, CDH16, SMPD2, THAP5P1, NME8, ALOX15, CD274, RPS27AP3,
CDADC1, TTC39C, ING2, LSMEM2, RPL21P42, GRIP2, COXFA4, CDSN, RPS7P5, GKN1, NXT2, MAEL, UBE2U, CRISPLD2, NDC80, NIPAL1, DTX4, SETD9, AIM2, ZNF626, RNASEH1, PLRG1, KRT7, SOD1, HLA-DMA,
ASB6, PPP2R3A, POMP, APOBEC3D, IL5RA, RTF2, GJD2, CALM2, QRSL1, FZD2, GALNT3, CRB3, GSTM5, CSF1R, C1D, FKBP9P1, RPS12P2, UBE2T, TSLIG1, ZNF23
